Organism: Mus musculus
Source: miEAA, NPInter mature

microRNAs (10):
- mmu-miR-1a-3p
- mmu-miR-216a-5p
- mmu-miR-216b-5p
- mmu-miR-296-5p
- mmu-miR-410-3p
- mmu-miR-485-5p
- mmu-miR-497a-5p
- mmu-miR-544-5p
- mmu-miR-99a-5p
- mmu-miR-99b-5p

microRNA set: Kdm2b
